Gene list: Class III malocclusion
Species: Homo sapiens
Database: Enrichr library DisGeNET
Set type: genes associated with a disease
Resource: https://www.disgenet.org

Genes (107):
- ACAN (aggrecan)
- ADAMTS1 (ADAM metallopeptidase with thrombospondin type 1 motif 1)
- ADAMTSL4 (ADAMTS like 4)
- AGA (aspartylglucosaminidase)
- AGPAT2 (1-acylglycerol-3-phosphate O-acyltransferase 2)
- AIP (AHR interacting HSP90 co-chaperone)
- ANKH (ANKH inorganic pyrophosphate transport regulator)
- ANTXR1 (ANTXR cell adhesion molecule 1)
- AP4M1 (adaptor related protein complex 4 subunit mu 1)
- APC2 (APC regulator of Wnt signaling pathway 2)
- ARHGAP21 (Rho GTPase activating protein 21)
- ATAD3A (ATPase family AAA domain containing 3A)
- BSCL2 (BSCL2 lipid droplet biogenesis associated, seipin)
- CA2 (carbonic anhydrase 2)
- CAV1 (caveolin 1)
- CDH11 (cadherin 11)
- CHRNE (cholinergic receptor nicotinic epsilon subunit)
- CUL4B (cullin 4B)
- CUL7 (cullin 7)
- DEAF1 (DEAF1 transcription factor)
- DUSP6 (dual specificity phosphatase 6)
- DYM (dymeclin)
- EHMT1 (euchromatic histone lysine methyltransferase 1)
- ERCC6 (ERCC excision repair 6, chromatin remodeling factor)
- ERCC8 (ERCC excision repair 8, CSA ubiquitin ligase complex subunit)
- EZH2 (enhancer of zeste 2 polycomb repressive complex 2 subunit)
- FBN1 (fibrillin 1)
- FGF23 (fibroblast growth factor 23)
- FGFR1 (fibroblast growth factor receptor 1)
- FGFR2 (fibroblast growth factor receptor 2)
- FLCN (folliculin)
- FLII (FLII actin remodeling protein)
- FMR1 (fragile X messenger ribonucleoprotein 1)
- FOS (Fos proto-oncogene, AP-1 transcription factor subunit)
- FOXG1 (forkhead box G1)
- GALNS (galactosamine (N-acetyl)-6-sulfatase)
- GFPT1 (glutamine--fructose-6-phosphate transaminase 1)
- GJA1 (gap junction protein alpha 1)
- GLB1 (galactosidase beta 1)
- GNPTAB (N-acetylglucosamine-1-phosphate transferase subunits alpha and beta)
- GORAB (golgin, RAB6 interacting)
- GPC3 (glypican 3)
- GPC4 (glypican 4)
- GPR101 (G protein-coupled receptor 101)
- HERC1 (HECT and RLD domain containing E3 ubiquitin protein ligase family member 1)
- HERC2 (HECT and RLD domain containing E3 ubiquitin protein ligase 2)
- IDUA (alpha-L-iduronidase)
- IL1RAPL1 (interleukin 1 receptor accessory protein like 1)
- INSR (insulin receptor)
- IQSEC2 (IQ motif and Sec7 domain ArfGEF 2)
- KCNH1 (potassium voltage-gated channel subfamily H member 1)
- KDM5C (lysine demethylase 5C)
- KIF11 (kinesin family member 11)
- KPTN (kaptin, actin binding protein)
- LRP4 (LDL receptor related protein 4)
- LRP5 (LDL receptor related protein 5)
- MAN2B1 (mannosidase alpha class 2B member 1)
- MATN1 (matrilin 1)
- MYH3 (myosin heavy chain 3)
- NFIX (nuclear factor I X)
- NHS (NHS actin remodeling regulator)
- NSD1 (nuclear receptor binding SET domain protein 1)
- OPHN1 (oligophrenin 1)
- PAX3 (paired box 3)
- PDE4D (phosphodiesterase 4D)
- PIGV (phosphatidylinositol glycan anchor biosynthesis class V)
- POC1A (POC1 centriolar protein A)
- POGZ (pogo transposable element derived with ZNF domain)
- PPARG (peroxisome proliferator activated receptor gamma)
- PQBP1 (polyglutamine binding protein 1)
- PRKAR1A (protein kinase cAMP-dependent type I regulatory subunit alpha)
- PTCH1 (patched 1)
- PTCH2 (patched 2)
- PTDSS1 (phosphatidylserine synthase 1)
- PTEN (phosphatase and tensin homolog)
- PTPN11 (protein tyrosine phosphatase non-receptor type 11)
- RAF1 (Raf-1 proto-oncogene, serine/threonine kinase)
- RAI1 (retinoic acid induced 1)
- RECQL4 (RecQ like helicase 4)
- RNF113A (ring finger protein 113A)
- RNF125 (ring finger protein 125)
- RPL10 (ribosomal protein L10)
- RPS6KA3 (ribosomal protein S6 kinase A3)
- RUNX2 (RUNX family transcription factor 2)
- SETD2 (SET domain containing 2, histone lysine methyltransferase)
- SFRP4 (secreted frizzled related protein 4)
- SH3PXD2B (SH3 and PX domains 2B)
- SLC25A24 (solute carrier family 25 member 24)
- SLC6A17 (solute carrier family 6 member 17)
- SLC6A8 (solute carrier family 6 member 8)
- SLC9A6 (solute carrier family 9 member A6)
- SMAD4 (SMAD family member 4)
- SMS (spermine synthase)
- SNX3 (sorting nexin 3)
- SOST (sclerostin)
- SOX18 (SRY-box transcription factor 18)
- SUFU (SUFU negative regulator of hedgehog signaling)
- TAFAZZIN (tafazzin, phospholipid-lysophospholipid transacylase)
- TGFB1 (transforming growth factor beta 1)
- TNFSF11 (TNF superfamily member 11)
- TNNI2 (troponin I2, fast skeletal type)
- TNNT3 (troponin T3, fast skeletal type)
- TPM2 (tropomyosin 2)
- TWIST2 (twist family bHLH transcription factor 2)
- TXNL4A (thioredoxin like 4A)
- UBE3A (ubiquitin protein ligase E3A)
- UPF3B (UPF3B regulator of nonsense mediated mRNA decay)
